Transcription factor: JUN (Jun proto-oncogene, AP-1 transcription factor subunit)
Species: Homo sapiens
Database: ChEA3 tissue library, pancreas
Content: genes co-expressed with the factor in samples of this tissue

Co-expressed genes (300):
DUSP1, ATF3, LY6H, IER2, BTG2, PLD3, EGR1, FOSB, DUSP8, DEDD2, RFX2, ARX, KDM6B, FOXP4, SLC35D3, PNMA3, PPP1R15A, NPAS4, SLC25A25, CSRNP1, RHOB, DAPK3, IRX1, PHLDB3, JUND,
H1-10, CERS4, PIK3IP1, SLC26A11, ZBTB43, RTN4RL2, PER1, PBXIP1, CASKIN1, PPP2R3B, RP11-5P18.10, WHRN, RP5-862P8.3, NR4A1, CRY2, MID1IP1, HES1, KCNH6, CAMSAP3, NPHS2, CACFD1, TOM1, FOS, C17orf107, WDR45B,
IRF2BP2, ZNF710, VPS37C, PROC, STMN4, FGF11, HSPA1B, SLC25A36, AKAP17A, MARK4, YIPF2, NR1D1, BCAM, CTD-2384B9.1, RP11-18M17.1, TFAP2B, KLF6, ZSCAN18, FOXA2, ATP6V0E1P1, SIDT2, CORO7, CRTC1, KDM4B, RP11-104G3.7,
SPATA2L, RP11-193I22.2, GDF3, NACAD, MAPK13, BRSK2, RPRM, OTOP1, SDR42E2, RP11-1166P10.6, DOT1L, RP11-314A15.2, RP11-2H8.4, INPP5J, IQCC, RP11-301M17.1, FEV, DKKL1P1, RPS20P15, EGR3, TEKT2, PABPC1P13, RPL36P20, RP11-1084J3.3, RP1-168P16.3,
PABPC1P6, RP11-408E5.4, RP11-472G23.3, MRPS16P1, C2CD4C, HLA-DPA2, JPH3, CH17-164J11.1, ARF1, MIDN, IGHVII-30-1, RP11-386B1.1, SMARCE1P1, YME1L1P1, AC000077.2, RP11-257K9.8, RP5-1187M17.10, RP11-184B22.2, TGM6, RGPD5, AIFM1P1, RP11-90D4.4, NEUROD4, SMPD4P2, RPL30P6,
FRG2IP, TLCD3B, HMGB3P4, H3-3B, RP11-477E3.2, RP11-574K11.27, RPL29P14, CHGA, CBARP, CDKN1C, RP11-533F5.2, ARL8A, NYAP1, GADD45B, WDR95P, RPL23AP93, ATF4P3, AKAP8L, AKR1C8, PIWIL2, SERPINF2, CH17-248H7.3, AC013399.3, SPTBN4, NELFA,
FAM131A, CCNL1, PNMT, GGNBP2, VPS37D, HS3ST4, CDRT15P10, ZNF775, F10, RALGDS, PIM3, SOX1, RP11-182I10.2, HIPK4, SYT5, FBRSL1, RP11-307F22.2, HSPA1A, OBSL1, PFKFB4, CIRBP, BRAFP1, RPS17P11, SEZ6L, TSPYL2,
KRT8P34, TMEM130, FAM171A2, CCNT2P1, CAND2, FOXE3, ZNF316, CFAP126, PHF1, RAB11B, RPL35AP32, ELL, ATG4D, DMRTC1, CELSR3, TMEM151A, SLC34A3, IFT140, RASA4CP, ANKRD42, ZNF687, OTUD1, DYDC1, ULK1, RP11-215A19.2,
HIF3A, IRF2BPL, GDAP1L1, FDPSP5, HPR, AC011933.2, AC023491.2, THRA, PI4KAP2, PRKCG, CAPSL, RNF208, SFSWAP, NR4A2, PPP6R2, TIMM9P2, CBX4, C2orf69P2, BBC3, GNMT, NDNF, IRF2BP1, SAFB2, DNAI7, DRC1,
MIX23P2, RP11-1134I14.2, AHDC1, EBF4, SSX5, PIP4P1, GLTPD2, ATP6V0C, AC004159.1, SOX3, STARD10, P2RX2, RNF224, UBXN10, GFRA3, PPP1R26, RPS6P12, CACNA1I, APOOP5, CBX3P3, SPEF1, IGSF8, GAL3ST1, LCN9, ZDHHC1,
KCNK7, KLF4, AC023274.6, RHBDD2, PPP6R2P1, TCP11X2, FDPSP1, KRT8P15, DEFA6, TTLL10, CTC-308K20.4, KCNN1, SLC39A12, RP11-275F13.3, DUSP15, CDC42BPG, WSB1, AACSP1, AC012065.5, CFAP45, CDK20, CFAP184, OR13A1, OVGP1, ENDOU,
PLEKHG6, BSDC1, YIPF7, ZNF513, KCNH8, RAB6C-AS1, CICP12, REEP2, CCDC40, HID1, PLK3, RP11-577N1.2, RPSAP70, TVP23CP1, RP11-106D4.3, RP11-545M17.2, RCC2P7, F7, CFAP52, CASQ1, LRRC10, MKNK2, E2F6P3, P4HTM, CTC-459F4.7
